Organism: Caenorhabditis elegans
Source: Gene Ontology annotations
Aspect: biological process
Evidence codes: IBA biological aspect of ancestor; IEA electronic annotation

Genes annotated directly (1):
- crn-1 (Flap endonuclease 1): involved in, IEA

Genes annotated directly: involved in, IBA (7):
rnh-1.1 T09F3.4 rnh-1.2 T09F3.5 rnh-1.0 rnh-1.3 K12D12.5

GO term: DNA replication, removal of RNA primer
Removal of the Okazaki RNA primer from the lagging strand of replicating DNA, by a combination of the actions of DNA polymerase, DNA helicase and an endonuclease.
Identifier: GO:0043137
Synonyms: Okazaki initiator RNA removal
Parent terms: is a RNA catabolic process; part of DNA replication
